Organism: Candida albicans SC5314
Source: Gene Ontology annotations
Aspect: biological process
Evidence codes: IBA biological aspect of ancestor

Genes annotated directly (2):
- TIF5: involved in, IBA
- RPG1A: involved in, IBA

GO term: formation of cytoplasmic translation initiation complex
Joining of the large ribosomal subunit with the translation preinitiation complex, with release of IF2/eIF2 and IF3/eIF3 or IF5B/eIF5B. This leaves the functional ribosome at the AUG, with the methionyl/formyl-methionyl-tRNA positioned at the P site.
Identifier: GO:0001732
Synonyms: cytoplasmic translation initiation complex assembly
Parent terms: is a protein-RNA complex assembly; part of cytoplasmic translational initiation
